positive regulation of type I interferon-mediated signaling pathway
Mus musculus, Gene Ontology annotations

Any process that increases the rate, frequency or extent of a type I interferon-mediated signaling pathway.

Identifier: GO:0060340
Synonyms: positive regulation of type I interferon-mediated signalling pathway
Parent terms: is a positive regulation of cytokine-mediated signaling pathway; is a positive regulation of innate immune response; is a regulation of type I interferon-mediated signaling pathway
Regulates: positively regulates type I interferon-mediated signaling pathway
Aspect: biological process
Evidence codes: IBA biological aspect of ancestor; IDA direct assay; IEA electronic annotation; IMP mutant phenotype; ISO sequence orthology; ISS sequence or structural similarity

Genes annotated directly (17):
- Mmp12 (matrix metallopeptidase 12): involved in, IMP PMID:24784232
- Ube2k (ubiquitin-conjugating enzyme E2K): acts upstream of or within, ISO | involved in, IEA; ISO
- Lsm14a (LSM14A mRNA processing body assembly factor): acts upstream of or within, IDA PMID:22745163
- Fadd (Fas associated via death domain): involved in, IEA; ISO
- Rbm47 (RNA binding motif protein 47): involved in, IEA; ISO
- Usp29 (ubiquitin specific peptidase 29): involved in, IDA PMID:32457395
- Mavs (mitochondrial antiviral signaling protein): involved in, ISO
- Trim56 (tripartite motif-containing 56): involved in, IDA PMID:29426904; IBA; IEA; ISO
- Irf3 (interferon regulatory factor 3): acts upstream of or within, IMP PMID:17618271
- Ikbke (inhibitor of kappaB kinase epsilon): involved in, IMP PMID:27129230; IEA; ISO
- Trim6 (tripartite motif-containing 6): acts upstream of or within, ISO | involved in, IMP (occurs in lung) PMID:24882218; IEA; ISO
- Wnt5a (WNT family member 5A): involved in, IEA; ISO
- Rnf220 (ring finger protein 220): involved in, IMP PMID:32814877
- Sting1 (stimulator of interferon response cGAMP interactor 1): involved in, IDA PMID:23910378; IEA; ISO
- Tbk1 (TANK-binding kinase 1): involved in, IMP PMID:27129230; IEA
- Irf7 (interferon regulatory factor 7): acts upstream of or within, IMP PMID:17618271
- Zbp1 (Z-DNA binding protein 1): acts upstream of or within, IMP PMID:17618271 | involved in, IEA; IBA

Genes annotated directly: involved in, ISS; IEA; ISO (4):
Usp27x, Rnf185, Trim41, Nlrc5

Complexes and other annotated entities (1):
- Sting complex: involved in, IDA PMID:23910378
